Organism: Homo sapiens
Source: DIANA-TarBase v9

Targets supported by HITS-CLIP (180):
ABRAXAS2, ACBD3, ACTN2, ACTR3, ADGRL2, ADSS2, AFTPH, ALG6, ANK3, ANKRD27, ANKS1A, ASAP1, ASCC2, ATP5PO, ATP6V1C1, BIRC6, CALB2, CBX5, CCDC126, CCND1, CCT6A, CD9, CDKN2AIP, CEP350, CHST2,
CLPTM1L, CLSTN3, CLTC, COG3, COG7, COQ5, CPD, CRKL, CSMD3, CSNK2A1, CSNK2A3, CTNND1, CYB5A, DAPK1, DDI2, DDR2, DICER1, DMXL2, DNAJB11, DNAJC7, DOCK1, DPYSL3, DYNC1H1, DYRK1A, EFHD2,
EIF4A1, EIF4G2, EIF5, ENAH, ENSG00000285558, ENSG00000285943, ENSG00000286001, EPHA4, ERG, EXOC4, FAM13C, FARP1, FBN1, FNBP4, FOXN2, FOXN3, FYTTD1, GFM1, GIT2, GLCCI1, GPN3, GRIN2A, GUCY1B1, HACD3, HCK,
HERPUD1, HIPK2, HIPK3, HNRNPH2, HSPA4L, HUWE1, IARS2, IDE, IVNS1ABP, KAT6A, KIF3B, KIF5C, KLHL2, KPNA3, LEMD3, LOC128125822, LRCH3, MACF1, MADD, MAP2K4, MOSMO, MRPL39, MTMR1, MTOR, NAB1,
NADK2, NARS1, NBAS, NCAM2, NCOA3, NHLRC2, NLGN4X, NNT, NR1D2, NRP1, NSD1, NUP54, PALS2, PCF11, PDHB, PDS5B, PEDS1-UBE2V1, PHLPP1, PIGO, PLCB4, PPP1R3C, PPP4R4, PREP, PRKCA, PTGS2,
PUM2, RAB26, RABEPK, RALBP1, RBM17, RBMS1, RC3H1, RECQL, RFTN1, RNF7, RPF1, SAR1A, SATB1, SCN2B, SDHA, SEC16A, SENP3-EIF4A1, SLC16A12, SLC25A5, SMARCA2, SMARCAD1, SNX6, ST3GAL5, SUGP2, SUPT6H,
SYBU, TAF1B, TAOK3, TBC1D15, TBCK, TCEA1, TF, THSD4, TMCC2, TMX2-CTNND1, TNRC6C, TRAF2, TRPC1, UBE2Q1, UBE2V1, UBQLN2, USP25, USP7, USP9X, VAT1, VCAN, VIM, WDR1, WSB1, WWC2,
ZBTB18, ZFHX3, ZIC5, ZNF367, ZNF770

Targets supported by Luciferase Reporter Assay (4):
BMI1, MAGI2, SUZ12, WNT5A

microRNA: hsa-miR-487b-3p
